Organism: Mus musculus
Source: Gene Ontology annotations
Aspect: biological process
Evidence codes: IMP mutant phenotype

Genes annotated directly (1):
- Myc (Myc proto-oncogene, bHLH transcription factor): involved in, IMP PMID:19161241

GO term: positive regulation of metanephric cap mesenchymal cell proliferation
Any process that increases the frequency, rate, or extent of metanephric cap mesenchymal cell proliferation. Metanephric cap mesenchymal cell proliferation is the multiplication or reproduction of metanephric cap mesenchymal cells, resulting in the expansion of the cell population. A metanephric cap mesenchymal cell is a mesenchymal cell that has condensed with other mesenchymal cells surrounding the ureteric bud tip.
Identifier: GO:0090096
Parent terms: is a positive regulation of mesenchymal cell proliferation; is a regulation of metanephric cap mesenchymal cell proliferation; is a positive regulation of kidney development; is a positive regulation of cell proliferation involved in kidney development
Regulates: positively regulates metanephric cap mesenchymal cell proliferation involved in metanephros development
